# Exc L5-6 FEZF2 SH2D1B, allen brain

Organism: Homo sapiens
Source: Human Reference Atlas ASCT+B tables
Organ: allen brain
References: Bakken, Trygve E et al. 2021. “Comparative Cellular Analysis of Motor Cortex in Human, Marmoset and Mouse.” Nature 598 (7879): 111–19. https://doi.org/10.1038/s41586-021-03465-8.; https://doi.org/10.1038/s41586-021-03465-8

Gene markers (4):
ADAMTSL1, MEIS2, NLGN4Y, PAPSS2

Located in: Primary motor cortex
